Organism: Xenopus laevis
Source: Alliance of Genome Resources disease annotations
Evidence codes: IEA electronic annotation

Associated genes (2):
- adam9.L (ADAM metallopeptidase domain 9 L homeolog): implicated via orthology, IEA based on ADAM9 (Hsa)
- adam9.S (ADAM metallopeptidase domain 9 S homeolog): implicated via orthology, IEA based on ADAM9 (Hsa)

Disease: cone-rod dystrophy 9
A cone-rod dystrophy that has material basis in homozygous or compound heterozygous mutation in the ADAM9 gene on chromosome 8p11.
Identifier: DOID:0111020
Synonyms: ADAM9-related condition; CORD9
Parent terms: is a cone-rod dystrophy
